Transcription factor: SP6 (Sp6 transcription factor)
Species: Homo sapiens
Database: ChEA3 tissue library, muscle
Content: genes co-expressed with the factor in samples of this tissue

Co-expressed genes (300):
FAM163B DSC2 MCHR1 SALL4 EFNA2 FOXP4 LEF1 DSG2 CELSR3 NUAK2 IGDCC3 TLX1 WDR86 LIMD2 LIN28A VANGL2 SEPTIN6 HIC2 LTB FREM1 FOXA3 SERPINB9 ELFN1 BIK SELENOV
MDFI ENTREP2 TUBB2B UNC5C SINHCAF LAMC3 BNIP3P9 NR0B1 IGLON5 IGF2BP1 DNMT3B ARID3A SSC4D KIF26A TMEFF1 LINGO2 BAMBI URAD FIGNL2 RCOR2 CDC42BPG ZNF697 NINL KIF5C PLPPR5
COL4A6 KCNQ2 SLC39A2 CRB2 GNG8 LEMD1 SH3BP1 PHF21B LIN28B MEX3A LPAR2 NYAP1 GALNT8 CHSY1 GFRA3 KCNMB4 TVP23C-CDRT4 KDR CNTNAP2 SALL3 EFNA3 MEIS3P2 CBX2 ROBO2 DLL3
TRIM71 STRA6 CRHBP APBA2 KDM5B SHC2 DLG4 EFNB1 HOXB8 GRIN2D F2RL1 CPXM1 NOL4L C20orf96 SULT4A1 NUDT10 MACROH2A2 PRMT2IP EFNA4 NIPSNAP1 ASIC2 LINGO1 AL034550.1 LRRC75B PLPPR3
PLEKHA8 PRR35 SALL2 FERD3L TRAFD1 TLE3 TGIF2 CYP26A1 MSANTD3-TMEFF1 GUCA1A MDK VGLL4 RPS6KA1 CDX2 MGAT3 CCNB1IP1 PAX2 IGF2BP2 FSCN1 GULP1 FGD1 SEMA4B REM2 RP11-350D17.3 ZCCHC3
SOX4 SYNGAP1 TDO2 EBF4 FUT5 SNCAIP FBN3 SRC COL26A1 CMTM3 ADCY8 CRABP2 PBX2 SORD ARL5B SPTBN2 PRTG JPH3 BMF NHSL3 CERS4 GAD1 PTH1R NT5DC2 UNC5A
HAPLN4 GATA3 ITM2C AGPAT4 TENM4 BAIAP2L1 SLC22A17 B4GALNT4 MAP3K1 ZFP36L1 ISM2 UNC119 HTR1E NME4 PHF24 MTA3 TSPAN18 SULT1C4 GPR20 RYBP CUL7 RAB38 PTPRD PACS1 SPINDOC
ADGRG6 TSPAN6 ZIC3 NKD2 BTG3 MARCKSL1 PTPRF SLC27A3 SPIN4 BARX1 SLC32A1 ARID3B PELI1 RNF44 RP11-78F17.3 KDM1A FGFR3 KHDRBS1 TMEM125 LRRC3 REN FAM171A1 EVX2 TMEM200B SMO
ATF3 QPRT DCAF7 FOXO3B C2orf72 AP000344.4 BLMH E2F5 F7 KRT19 CD24 TTYH3 NYNRIN GLI3 INAVA KLHDC8A SSBP3 DIPK1B PABPC4L C19orf84 KRT8 RAI1 ISYNA1 F11R DPPA2
YWHAZ ADNP2 CCNJL CSRNP1 DUSP15 ZNF467 VPS37D RPP25 AFDN ZNF726 TMEM92 PI4KAP2 EPHA2 AGBL5 MAML3 TTLL8 GPR143 GRIN3B NID2 SHISAL2B RAB20 MYRF C2CD4C FBXL19 CCDC33
NRG3 CHRNA3 HOXD12 TCF3 SLC2A1 TEAD2 CPSF1 OPRL1 LLGL1 STX3 HNRNPA1 GATA5 BHLHE23 PCDHB15 HAND1 AC009133.22 ESPN C8orf58 LRRC4B RP11-420K14.3 EPOP DDX41 PARD6G SLC7A3 SLC36A4
KHNYN SLC16A9 MPP2 ROBO1 ARHGEF16 TMEM88 VSIG10L TTLL4 PTPN13 EVX1 DDIT4 PGGHG CTD-2105E13.6 FGFR2 NRM ADGRL1 GOLGA2P7 CTPS2 IGSF3 SACK1H SETD5 ZBBX GPSM3 IST1 TEX13B
